Organism: Mus musculus
Source: Alliance of Genome Resources curated wild-type expression
Aspect: anatomical structure

Genes expressed here (29):
- Prkcd (protein kinase C, delta): (TS23, RNA in situ) PMID:21267068
- Gpsm2 (G-protein signalling modulator 2 (AGS3-like, C. elegans)): (TS20, RNA in situ) PMID:12571286
- Plxna4 (plexin A4): (TS24, RNA in situ) PMID:12591607
- Gsk3b (glycogen synthase kinase 3 beta): (TS22, immunohistochemistry) PMID:12065620
- Arl5a (ADP-ribosylation factor-like 5A): (TS23, RNA in situ) PMID:21267068
- Phox2a (paired-like homeobox 2a): (TS20, immunohistochemistry) PMID:12571286
- Msmo1 (methylsterol monoxygenase 1): (TS23, RNA in situ) PMID:21267068
- Trib2 (tribbles pseudokinase 2): (TS22, knock-in reporter) PMID:18593568
- Ntrk3 (neurotrophic tyrosine kinase, receptor, type 3): (TS19, RNA in situ) PMID:8223273
- Nefm (neurofilament, medium polypeptide): (TS18, immunohistochemistry) PMID:15162501
- Gap43 (growth associated protein 43): (TS19, immunohistochemistry) PMID:12106019; (TS23, RNA in situ) PMID:12106019; 4 more
- Csdc2 (cold shock domain containing C2, RNA binding): (TS23, RNA in situ) PMID:21267068
- Cntn2 (contactin 2): (TS21, immunohistochemistry) PMID:8089271
- Atp6v1c1 (ATPase, H+ transporting, lysosomal V1 subunit C1): (TS23, RNA in situ) PMID:21267068
- Slc17a5 (solute carrier family 17 (anion/sugar transporter), member 5): (TS19, immunohistochemistry) PMID:16023578
- Map3k12 (mitogen-activated protein kinase kinase kinase 12): (TS22, immunohistochemistry) PMID:15749080
- Tmeff2 (transmembrane protein with EGF-like and two follistatin-like domains 2): (TS23, RNA in situ) PMID:21267068
- Atp6v1b1 (ATPase, H+ transporting, lysosomal V1 subunit B1): (TS23, RNA in situ) PMID:21267068
- Lypd1 (Ly6/Plaur domain containing 1): (TS23, RNA in situ) PMID:21267068
- Six4 (sine oculis-related homeobox 4): (TS22, immunohistochemistry) PMID:9551859; (TS19, immunohistochemistry) PMID:9551859; 1 more
- Ntrk1 (neurotrophic tyrosine kinase, receptor, type 1): (TS25, RNA in situ) PMID:2379826
- Skor1 (SKI family transcriptional corepressor 1): (TS23, RNA in situ) PMID:21267068
- Ppef1 (protein phosphatase with EF hand calcium-binding domain 1): (TS21, RNA in situ) PMID:9215685
- Ntn3 (netrin 3): (TS20, RNA in situ) PMID:10366627
- Akr1b8 (aldo-keto reductase family 1, member B8): (TS23, RNA in situ) PMID:21267068
- Plxna3 (plexin A3): (TS24, RNA in situ) PMID:11241833
- Ret (ret proto-oncogene): (TS22, RNA in situ) PMID:8306871; (TS21, RNA in situ) PMID:8306871; 1 more
- St6galnac5 (ST6 (alpha-N-acetyl-neuraminyl-2,3-beta-galactosyl-1,3)-N-acetylgalactosaminide alpha-2,6-sialyltransferase 5): (TS23, RNA in situ) PMID:21267068
- Map6 (microtubule-associated protein 6): (TS23, RNA in situ) PMID:21267068

Structure: superior vagus ganglion
Identifier: EMAPA:17156
Parent terms: is a vagus ganglion
